Organism: Homo sapiens
Source: GeneSigDB
Tissue: Intestine
Study organism: Human
Platform: affy_U133A
Source paper: PMID 17297478, SuppTable21

Genes (313):
AADAC ABCG2 ABCG5 ABHD12 ABHD13 AC024270.1 ACTL8 ADAM12 ADAMTS12 ADH1C ADRA2A AK1 AKR1C2 AKR1C3 AKT3 AL928654.7 ALDH1L2 ALDH3A1 ALDOB ALOX5 AMIGO2 ANGPT2 ANOS1 ANTXR1 APOC1
ARFGEF3 ARL4C ARMCX1 ARX ATP10B AUTS2 AXL BCAT1 BCL2L15 BCL6 BGN BICD1 BLNK BLVRB BTD BTNL8 C3AR1 C6orf58 C9orf152 CA13 CA2 CALD1 CALML4 CAPN13 CAPN9
CAV2 CCDC88A CCN4 CD163 CDC42EP5 CDH11 CDH6 CDK14 CEMIP CENPV CEP170P1 CES2 CFTR CHAC2 CHCHD10 CHCHD5 CHST11 CKMT1A CLDN15 CLDN18 CLDN23 CLRN3 CMTM3 COL10A1 COL11A1
COL12A1 COL15A1 COL1A2 COL3A1 COL4A1 COL5A2 COL8A1 COX8A CPE CPNE8 CPS1 CRISPLD1 CST4 CTHRC1 CYB561D1 CYC1 CYP1B1 CYSTM1 DAB2 DANCR DDR2 DDT DERL1 DHRS11 DOT1L
DPP3 DSE EDNRA EFEMP1 EGFL6 ELAPOR1 ENTPD3 EPHA4 EPN3 ESCO2 ESM1 ETHE1 FAM3D FAP FARP1 FBN1 FBXO32 FGF2 FMO2 FMO5 FN1 FNDC1 FRMD6 FSTL1 FXYD3
GAS1 GATA4 GCNT1 GCNT3 GDAP1 GFPT2 GLIS2 GMDS GNB4 GOLM1 GOT1 GP2 GPA33 GPC6 GPNMB GSDMB GSDME GUCY1A1 GXYLT2 HAVCR2 HBA1 HBB HEPACAM2 HES2 HEY1
HGD HLA-DQB1 HMMR HSD17B2 IBSP IER5L IFT57 IGF2BP3 IGFBP3 IL1RAP IL24 IL6 INHBA ISG20 ISM1 ITGBL1 JMY KCNE3 KCNK10 LAMA2 LGALS4 LOX LPCAT4 LPL LTBP2
MAFB MAGEH1 MAP3K4 MGP MLPH MMP11 MOXD1 MS4A8 MSR1 MTCL1 MUC1 MYEOV MYH10 NAT1 NAT2 NDUFA7 NID2 NIPBL NMU NOX4 NREP NT5E NTM NUAK1 NXN
OCIAD1 ODAM OTC PALM2AKAP2 PCBD1 PCED1B PDCD6 PDE3A PDGFC PGBD1 PIK3R5 PIP5K1B PLA2G7 PLAAT2 PLAU PLOD2 PLXDC2 POLD4 POSTN PRADC1 PRDM6 PRELID3B PRELP PRRX1 PRSS2
PRSS3 PTPRN2 QKI RAB31 RARRES1 RBM19 RBMS1 REEP6 REG1A REG3A REG4 RER1 RFFL RGS8 RHPN2 RIMKLB RP3-334F4.1 RPS27L S100P SALL4 SENP8 SEPTIN11 SERPINB1 SFMBT2 SFRP2
SFRP4 SLC1A3 SLC2A3 SLC4A4 SLC5A3 SLIT2 SLPI SMDT1 SNAI2 SNRNP25 SNX10 SOD2 SOHLH2 SPARC SPATA20 SPOCK1 SPP1 SPRED1 SSNA1 SST SSTR1 ST3GAL1 STARD10 STC2 SULF1
SULT1A1 SYBU TAFA5 TFF2 TFF3 THBS1 THBS2 THBS4 TIAM1 TIMP3 TLR2 TM4SF20 TMEM132A TMEM45A TMEM45B TMPRSS2 TNFAIP6 TPD52 TPRG1 TRIM6 TRPC1 TWIST1 U4 UBE2QL1 VCAN
VILL VPS28 VSIG10L VSIG2 WNK4 WNT2 WWTR1 XIST XRCC4 ZBTB7B ZNF423 ZNF532 ZNF638

Signature: Intestine_Vecchi07_415genes
Supplementary Table 2. 415 Probe Sets differentially expressed between AGC (n=19) and EGC (n=9) samples  (FC>2 and Welch's approximate t-test  p-value cutoff 0.05  multiple testing correction: Benjamini and Hochberg False Discovery Rate)
